establishment of meiotic spindle orientation
Sus scrofa, Gene Ontology annotations

Any process that set the alignment of meiotic spindle relative to other cellular structures.

Identifier: GO:0051296
Synonyms: establishment of spindle orientation involved in meiotic cell cycle; meiotic spindle orientation; orienting of meiotic spindle
Parent terms: is a establishment of spindle orientation; is a establishment of meiotic spindle localization
Aspect: biological process
Evidence codes: IEA electronic annotation; ISS sequence or structural similarity

Genes annotated directly (4):
- SKA2 (spindle and kinetochore associated complex subunit 2): involved in, IEA
- SKA3 (spindle and kinetochore associated complex subunit 3): involved in, IEA
- MOS (MOS proto-oncogene, serine/threonine kinase): involved in, ISS (happens during female meiosis I); IEA
- SKA1 (spindle and kinetochore associated complex subunit 1): involved in, IEA
